# regulation of phosphatidylcholine catabolic process (GO:0010899)

Organism: Mus musculus
Source: miEAA, GO Annotations indirect mature

microRNAs (7):
- mmu-miR-1941-5p
- mmu-miR-301b-3p
- mmu-miR-3090-3p
- mmu-miR-223-3p
- mmu-miR-124-3p
- mmu-miR-345-3p
- mmu-miR-19b-3p
